Organism: Homo sapiens
Source: Harmonizome dataset Pathway Commons Protein-Protein Interactions
Set type: interacting protein
Association: protein-protein associations from low-throughput or high-throughput protein-protein interaction data
Measurement: association by data aggregation

Genes (41):
- ABL1 (ABL proto-oncogene 1, non-receptor tyrosine kinase)
- ACACA (acetyl-CoA carboxylase alpha)
- ATXN1 (ataxin 1)
- CLTC (clathrin heavy chain)
- COBLL1 (cordon-bleu WH2 repeat protein like 1)
- DDX3X (DEAD-box helicase 3 X-linked)
- ESS2 (ess-2 spliceosome associated protein)
- FYN (FYN proto-oncogene, Src family tyrosine kinase)
- H2AC12 (H2A clustered histone 12)
- H2AC13 (H2A clustered histone 13)
- H2AC14 (H2A clustered histone 14)
- H2AC19 (H2A clustered histone 19)
- H2AC20 (H2A clustered histone 20)
- H2AC25 (H2A clustered histone 25)
- H2AC4 (H2A clustered histone 4)
- H2AC6 (H2A clustered histone 6)
- H2AC7 (H2A clustered histone 7)
- H2AJ (H2A.J histone)
- H4C6 (H4 clustered histone 6)
- HSPA5 (heat shock protein family A (Hsp70) member 5)
- IRS4 (insulin receptor substrate 4)
- KLHL2 (kelch like family member 2)
- KLHL3 (kelch like family member 3)
- MCCC2 (methylcrotonyl-CoA carboxylase subunit 2)
- PCCB (propionyl-CoA carboxylase subunit beta)
- PKM (pyruvate kinase M1/2)
- RILPL1 (Rab interacting lysosomal protein like 1)
- SCNN1A (sodium channel epithelial 1 subunit alpha)
- SCNN1B (sodium channel epithelial 1 subunit beta)
- SCNN1D (sodium channel epithelial 1 subunit delta)
- SCNN1G (sodium channel epithelial 1 subunit gamma)
- SGK1 (serum/glucocorticoid regulated kinase 1)
- SPIRE1 (spire type actin nucleation factor 1)
- SPTBN1 (spectrin beta, non-erythrocytic 1)
- SPTBN2 (spectrin beta, non-erythrocytic 2)
- TUBB (tubulin beta class I)
- UBE2I (ubiquitin conjugating enzyme E2 I)
- UNG (uracil DNA glycosylase)
- WNK1 (WNK lysine deficient protein kinase 1)
- WNK3 (WNK lysine deficient protein kinase 3)
- YWHAZ (tyrosine 3-monooxygenase/tryptophan 5-monooxygenase activation protein zeta)

Gene list: WNK2
WNK lysine deficient protein kinase 2. The protein encoded by this gene is a cytoplasmic serine-threonine kinase that belongs to the protein kinase superfamily. The protein plays an important role in the regulation of electrolyte homeostasis, cell signaling survival, and proliferation. Alternative splicing results in multiple transcript variants. [provided by RefSeq, Sep 2013] (NCBI Entrez Gene Database, 65268)
Link: http://www.ncbi.nlm.nih.gov/gene/65268
